Organism: Caenorhabditis elegans
Source: Gene Ontology annotations
Aspect: biological process
Evidence codes: IBA biological aspect of ancestor

Genes annotated directly (1):
- skih-2 (Helicase SKI2W): involved in, IBA

GO term: nuclear-transcribed mRNA catabolic process, 3'-5' exonucleolytic nonsense-mediated decay
The chemical reactions and pathways resulting in the breakdown of the nuclear-transcribed mRNA transcript body of an mRNA in which an amino-acid codon has changed to a nonsense codon; occurs when the 3' end is not protected by a 3'-poly(A) tail; degradation proceeds in the 3' to 5' direction.
Identifier: GO:0070478
Synonyms: 3'-5' NMD; 3'-5' nonsense-mediated decay; 3'-5' nonsense-mediated mRNA decay; nuclear-transcribed mRNA breakdown, 3'-5' exonucleolytic nonsense-mediated decay; nuclear-transcribed mRNA catabolism, 3'-5' exonucleolytic nonsense-mediated decay; nuclear-transcribed mRNA degradation, 3'-5' exonucleolytic nonsense-mediated decay
Parent terms: is a nuclear-transcribed mRNA catabolic process, nonsense-mediated decay
